Organism: Drosophila melanogaster
Source: Alliance of Genome Resources disease annotations
Evidence codes: IEA electronic annotation

Associated genes (1):
- fs(1)h (female sterile (1) homeotic): implicated via orthology, IEA based on BRD4 (Hsa)

Disease: Cornelia de Lange syndrome 6
A Cornelia de Lange syndrome characterized by malformations affecting multiple systems that has material basis in heterozygous mutation in the BRD4 gene on chromosome 19p13.
Identifier: DOID:0060970
Synonyms: CDLS6
Parent terms: is a autosomal dominant disease; is a Cornelia de Lange syndrome
